# MP_INDUCED_CHROMOSOME_BREAKAGE

Organism: Mus musculus
Source: MSigDB 2026.2.Mm, Mammalian Phenotype Ontology

chromosome breakage following treatment with a DNA-damaging agent

Members (24):
- Atr (ataxia telangiectasia and Rad3 related)
- Brip1 (BRCA1 interacting protein C-terminal helicase 1)
- Dclre1c (DNA cross-link repair 1C)
- Fanca (Fanconi anemia, complementation group A)
- Fancc (Fanconi anemia, complementation group C)
- Fancg (Fanconi anemia, complementation group G)
- Fanci (Fanconi anemia, complementation group I)
- Hnrnpr (heterogeneous nuclear ribonucleoprotein R)
- Hus1 (HUS1 checkpoint clamp component)
- Lig4 (ligase IV, DNA, ATP-dependent)
- Mcm4 (minichromosome maintenance complex component 4)
- Mcph1 (microcephaly, primary autosomal recessive 1)
- Mre11a (MRE11A homolog A, double strand break repair nuclease)
- Myc (Myc proto-oncogene, bHLH transcription factor)
- Parp1 (poly (ADP-ribose) polymerase family, member 1)
- Parp2 (poly (ADP-ribose) polymerase family, member 2)
- Pole4 (polymerase (DNA-directed), epsilon 4 (p12 subunit))
- Rnf8 (ring finger protein 8)
- Slx1b (structure-specific endonuclease subunit SLX1B)
- Slx4 (SLX4 structure-specific endonuclease subunit)
- Trp53bp1 (transformation related protein 53 binding protein 1)
- Tyr (tyrosinase)
- Usp1 (ubiquitin specific peptidase 1)
- Usp28 (ubiquitin specific peptidase 28)

Exact source: MP:0004030
